# Sox9 (SRY (sex determining region Y)-box 9) (part 3 of 3)

Organism: Mus musculus
Source: TFLink, small- and large-scale evidence

Targets, continued:
Ube2s, Rnd2, Kmt5a, Sema3b, Zfp663, Rtraf, Taf1d, Trmt1, Tcf7, Cebpzos, Sephs2, Ctif, Tfpt, Yeats4, Mre11a, Zfp263, Hspa13, Best1, Kpna6, Nmt2, Bricd5, Carm1, Ppp6r3, Strap, Dennd1b,
Kcnk3, Misp3, Zbtb8os, Zfp60, Klhl24, Trbv1, Lrfn4, Fan1, Cstf1, Adprs, Rpl36, Phldb1, Prdx4, Nipal3, Rpf1, Lratd1, Lamb3, Trabd, Ipo5, Tmem168, Ablim3, Rin1, Reln, AW554918, Timp4,
Shank2, Stag1, Ankef1, Btbd19, Aagab, Pcx, Znrd2, Git1, Bax, Nfyb, Dcst1, Acsf2, Copb1, Uqcrc2, Mrtfb, Stox1, Ankrd24, Cdc42bpa, Foxo6, Gins2, Prickle3, Zfp160, Ppa2, Nat2, Samm50,
Ggh, Map4, Ubqln1, 1700064H15Rik, Jagn1, Ces2e, Pax5, Npepl1, Dnaja2, Mlh1, Zfp568, Naa15, Zfp949, Cdk20, Zfp267, Tmem223, Echdc1, Zc3h18, Flnb, Gpbp1l1, Cnot2, Strn3, Acad11, Hk1, Mlst8,
N4bp2l2, Mrpl42, Mad2l2, Lsm6, Mtpn, Prpf38a, Ccm2, Gnpat, Wipf2, Ndufv2, Pecr, Ppp1r13l, Krt5, Depdc5, Rtcb, Marchf2, Ccdc85c, Acsf3, Ier3ip1, 4833439L19Rik, Pdzd11, Mon1b, Lmbrd2, Snx32, Wars1,
Cd320, Hsdl1, Cept1, Pagr1a, Zbtb24, Tmem229b, Tmem185b, Homez, Dda1, Prdm13, Gtse1, Slc35f3, Mib2, Pdxk, Ak1, Ptrh2, Scn2a, Papss1, Faim, Fam168a, AW551984, Ipmk, Braf, Nabp2, Prrc2a,
Cdt1, Itgb5, Leprot, Catspere2, Stn1, Tmem231, Nck2, Mrps24, Slc30a9, Inca1, Noc2l, Dennd5b, Prkd1, Srsf10, Dhx38, Magoh, Chka, Qsox1, H2az1, Cntfr, Rbm47, Bhlhe41, Ubxn7, Copg1, Eif3m,
Rab3ip, Rhod, Bace1, Epha7, Fbxw7, Ctbp1, Snrpc, Gphr, Zzz3, Nop56, Fbxl5, Clstn1, Celf5, Twf2, Sirt1, Lman1, Gphn, Ppp4c, Sfrp2, 2310022A10Rik, Lrrc55, Gpr75, Zfpm2, Lifr, Rhno1,
Sypl1, Tulp4, Eif4e3, Lasp1, Cep72, Tomm6, Zswim7, Leo1, Dcdc2c, Usp43, Tafa2, Gm4861, Icam5, Sgsm3, Srrm3, Sult2b1, Ptp4a1, Zfp397, Ppp2r2d, Abcb6, Arih2, Zbtb40, Mib1, Tpi1, Map3k7cl,
Ephb3, Mrps2, Zfp560, Acox3, Art5, Cd9, Thada, Skic3, Cnp, Gmeb2, Mier2, Nfkbib, Myo1c, Hhat, Tmem86a, Dux, Plod3, Gbe1, Scube1, Il1r1, Usf1, Map3k8, Hivep3, Brd7, Tbc1d13,
Wdr83, Acp2, Zfp750, Fbxo41, Acbd4, Surf1, Hibch, Klhl21, Gdi1, Rom1, Pstpip1, Brca2, F830045P16Rik, Slc35c1, Ptgs2, Pdcd2l, Bicd2, Ggnbp1, Rasgrf2, Strip1, Psmc3, Fiz1, Zfp451, Cep164, Xpo5,
Kansl2, U2af2, Nt5dc3, Slc35b1, Rbp1, Mtf2, Ost4, Cnksr3, Rsbn1, Gpt2, Hipk2, Rnf111, Actr6, Zfp174, Renbp, Dcaf13, Casp9, Pde8b, Magi3, Gm28041, Atf7ip, Or5ac24, Retreg1, Cdpf1, Hif1a,
Commd5, Eif4e2, Nudc, Cers6, Cald1, Ipo11, Syt2, Camk2b, Vps26a, Mtfr2, Glod4, Dido1, Usp14, Polr2i, Utp6, Zfx, Slc25a51, Limk2, Alkbh2, Fhad1, Ube2b, Ggct, Comtd1, Fbln1, Fnbp1,
Madd, Agk, Tgfb3, Hyal1, Kif26a, Dazap1, Scel, Ecd, Npffr1, Fbxo47, Ubl7, Pias2, Rara, Ccdc28b, Oplah, Mxd1, Atp10a, Adamts15, Faah, S1pr2, Sgk3, Katnip, Ap5z1, Cp, Fam32a,
Icmt, Sh2b2, Arl1, Rpl23a, Zdhhc20, Cacna1b, Nsdhl, Nipsnap3b, Arsa, S100a11, Higd1a, Vwc2, S1pr1, Isl2, Ppif, Snrnp27, Dync1h1, Pbrm1, Ostm1, Trim2, Fam131a, Mrps12, Plxnb1, Ddx41, Spaca9,
Sox17, Pgm1, Bcr, Mtmr4, Zhx2, Vps33a, Lrrc49, Ikzf2, Srek1ip1, Timm50, Psmd10, Clec3a, Fam13b, Tango2, Ttc23, Rapgef4, Nol6, Whr1, Cfap73, Dlc1, Rbck1, Pcyox1l, Unc119, Dohh, Sgca,
Bap1, Swsap1, Fam167a, Abitram, Serinc1, Pdlim5, Nsmaf, Nf2, U2surp, Cercam, Atp23, Uqcc5, Plpp3, Faxc, Ighv1-18, Clpx, Man1b1, Adam19, F11r, H3c2, Ftsj1, Myo15a, Ca12, H13, Sox21,
Septin11, Nrtn, Dcaf12, Paqr3, Acss1, Brme1, Arrdc3, Cdk2ap2, Gemin6, Tirap, Psen1, Mkrn1, Gm20449, Cybc1, Rccd1, Mrps21, Ascc2, Pde4c, Bop1, Pcgf1, Nemp1, Ccnd2, Cactin, Polb, Hexim1,
Slc6a7, Slc25a53, Cfap46, C1qtnf4, Gga2, Pdk1, Nudt1, Gins4, Colgalt1, Sgk2, Aqr, Dhx9, Armc10, Icosl, Atn1, Ppp2r3a, Psmd12, Mtmr11, Man2c1, Mtres1, Mrpl46, Map1lc3a, Ccdc171, Dhx29, Mia3,
Tfb1m, Myt1l, Lgalsl, Acp6, Mex3a, Qrsl1, Dsc3, Cfap70, Cib1, Dpm1, Hnrnpf, Meis2, Tctn1, Nop53, Fmr1, Mt2, Ldoc1, Ccdc141, Mycbp2, Atp6v0b, Prrg1, Zfp597, Pygo2, Zfp189, Rcl1,
Rai1, Exph5, Mtf1, Vangl1, Klhl17, Park7, Tbc1d32, Kyat1, Dpysl2, Ppp1r14c, Pnkd, Rhoq, Mtfr1, Fzd6, Tubb2a, Slc25a33, Snx33, Apeh, Cog5, Rab39b, Eloc, Ifi27, Cdk1, Ccn2, Pafah2,
Emp1, Uba52, Yod1, Drg1, Tmem65, Nfya, Mtg1, Anxa11, Golga1, Slc41a1, Socs5, Rasef, Ccdc40, Osbp, H2bc14, Krtap15-1, Itgb6, Dlx1, Map3k6, Pon2, Kctd7, Tspan33, Vps29, Dicer1, Zfp932,
Rps6ka2, Ptpre, Mamdc2, Elapor1, Fos, Nherf1, Acaa1a, Zfp703, Zbtb18, Irak3, Inpp5f, Snap29, Atp7a, Klhdc8b, Gpr174, Mastl, Tpgs2, Igsf3, Tenm2, Tbcel, Nmbr, Nrbf2, Nufip1, Aars2, Mamstr,
Vav3, Npc2, Nudt4, Taf1c, Il10rb, Gdnf, Cd2bp2, Tfap2b, Zfp61, Slc25a21, Rraga, Ppm1b, Gk5, Ramp2, Uqcr10, Cnksr1, Mdga2, Acsl6, Thrb, Rab6b, Prkd3, Tcp11, Mafa, Cpap, Slc37a1,
Tlcd5, Scml4, Tmem116, Tm9sf3, Igfbp4, Wipi2, Laptm4a, Soat1, Ampd3, Rtkn2, Zfp65, Noc4l, Syndig1, Aldh7a1, Eif3c, Trp53bp2, Vipr1, Ppp1r12a, Klf5, Prickle1, Gtpbp2, Il1rn, Dtwd1, Otud1, Snx1,
Mdm2, Bdnf, Psmc1, Lhpp, Ccdc148, Golph3l, Tsfm, Sdhc, H2ac4, Fstl5, Clk1, Las1l, Usb1, Cep295, Foxred1, Rbm34, Angel1, Ctps1, Psmb9, Klf2, Lrrc51, Nhp2, Sap30bp, Krt17, Zfp457,
Zfp507, Eif5b, Edaradd, Sirt6, Pappa2, Fgf1, Zcchc7, Pak4, Ppp1r3f, Hycc1, Man1a, Aldh1l1, Col18a1, Gm29427, Rbm26, Iyd, Phtf2, Retreg3, Trim8, Cxxc1, Rab40b, 9130230L23Rik, Gem, Sh3bp5, Akt1s1,
Rps27, Orai2, Ttc28, Triap1, Map3k14, Nkx1-1, Fam184a, Galnt1, Fn1, Bag4, P2ry12, Cdkn2aip, Rad1, Psme3ip1, Mtdh, Slc18b1, Smim33, Rab4b, Elk1, Agbl3, Thop1, Irak2, Hmg20b, Cct3, Tdrd9,
Eif4a1, Trmt5, Ctnna3, Arhgap39, Gm43518, Ccna2, Ppp1r9a, Prl2b1, Cdkn3, Spata32, Snai1, M1ap, 1700069L16Rik, Msantd1, Cdca7l, Eif2b1, Arhgef17, Aplf, Sntb2, Irf6, Gusb, Gimap9, Wdr41, Flt3l, Pdia3,
Ndufs1, Atf7, Dusp10, Ptn, Ctsa, Senp3, Tmem234, Snx24, Sh3gl2, Parl, Sez6, Selenop, Imp4, Slc12a4, Pgd, Nceh1, Paip2, Cited1, Rprd1b, Gne, Focad, Prkg1, 4930553M12Rik, Prdx3, Lsm10,
Bmpr1b, Sft2d2, Sox6, Ism2, Rhobtb3, Vars2, Ptprk, Adamts8, Efnb2, Bzw2, Gcm1, Rai2, Scnm1, Pdia4, Stk26, Acaa2, Kifap3, Tec, Sart1, Rbm38, Spmip8, Smc3, Irgq, Synm, Immt,
Slc25a29, Cnot4, Adipor1, Foxo4, Zcrb1, Rora, Arl6, Timm10, Pcdh19, Slc22a5, Hinfp, Cpsf4, Ca9, Med8, Fbxo11, Prkd2, Frmpd1, F2, Tlr2, Prkcd, Aasdh, Hoxc5, Fastkd3, Grip1, Tbce,
Cep19, Mon2, Degs1, Ddx31, Ngdn, Resf1, Tfcp2, Cnot6, Efcab9, Aco2, Akap7, Grwd1, Procr, Zfp598, Haus1, Six5, Cwf19l2, Hoxc11, Ubac2, Ddx10, Mvk, Eif4ebp2, Shprh, Kif21a, Rab6a,
Mynn, Ints12, Mtif3, Dll1, Adcy3, Wsb1, Muc1, Gdi2, Pcdh9, Prkcb, Pphln1, Pcgf2, Sh3pxd2a, H2ac8, Nt5dc2, Hps6, Grpel2, Mrpl14, Spred2, Slc35e1, Ppm1j, Dmd, Rfc2, Mid2, Unc45b,
Zfp688, Garre1, Mmp16, Hook3, Zbtb41, L2hgdh, Trpm8, Zfp410, Stk10, Polr2c, Mark3, Shisal2a, Gen1, Lgi3, Tctn3, Adamts19, Oga, Rft1, Sec14l1, Hk2, Polr2k, Magi2, Cdc50a, Ten1, Pdk3,
4933408J17Rik, Klhl11, Serbp1, Yipf5, Capn6, Eif3h, Ankhd1, Eif2ak3, Pitx3, Polr1f, Fh1, Ubiad1, Itpr2, Efnb3, Ipo9, Adprm, L3mbtl3, Aqp3, Nipal4, Mccc2, Lmo7, Rnf138, Myof, Ppfia3, Ap2a2,
Tusc1, Ccdc85b, Gstcd, Pold3, Lgr6, Elmo3, Samd13, Nr1i2, Pnpla7, Ormdl1, Zfp354c, Slc25a44, C8g, Zfp266, Armc1, Gpr143, Kcnk2, Robo1, Ncdn, Rpl9, Fbln5, Ripor3, Rnmt, Gng2, Nek7,
Zfp606, Aars1, Wdr37, Rreb1, Slc10a6, G3bp2, Haus7, Klf13, Pde1a, Glt8d2, Prpsap2, Homer1, Taf4b, Ndnf, Extl1, Cycs, Akap8, Brcc3, Cblb, Smad5, Cdc25a, Fgfr1op2, Ntn1, Narf, Hmbox1,
Cfap97, Cdkn2d, Zfp784, Mcm4, Pgp, Ccdc167, Tab1, Spry4, Cpxm2, Cimap2, Efr3b, Syp, Tbc1d8, Lats1, Scnn1g, Epn3, Fchsd1, Mrps35, Csrnp1, Tmc6, Tmem184b, Bdh1, Por, Gm42791, Agl,
Taok3, Myh9, Snx15, Taf12, Dennd4b, Ankrd13c, Rnf217, Slc2a12, Oser1, Spin4, Lrrc40, Polr2e, Gramd1a, Chst2, Glul, Rangrf, Snrpd1, Tex26, Trmt44, Ddit3, Stard5, Cabp1, Alg14, Mical1, Ugcg,
Tcp11l2, Evpl, Spcs1, Mmp28, Slc25a19, Ptges2, Kcna3, Trpm4, Zfp882, Ganab, Spef1l, Sgsh, Mns1, Ppm1g, L3hypdh, Aplp2, Fam174c, Mtg2, Ift70b, Psma5, C1qtnf1, Dnajc15, Ascl4, Rnf212, Dnajc9,
Pbld2, Kat5, Tubgcp3, Dctn3, Bscl2, Cd151, Mrps25, Steap1, Mzt1, Flvcr1, Tvp23b, Tfg, Hpse, Wdr62, Nupr1, Fgfrl1, Canx, Bysl, Arhgef4, Eny2, Bsdc1, Vps26c, Exoc5, Wnt7b, AI987944,
Ap4b1, Romo1, Sh3glb1, Eef1akmt3, Gm10778, 4933430I17Rik, Kansl1, Ldha, Man1c1, Dexi, Hnrnpd, Rfx8, Mrpl52, Il2rb, Med29, Fgf13, Ociad1, Kcnn4, Iffo2, Lars2, Arf4, Irf1, Abhd12, Garem1, Ttc39d,
Shisa8, Ankra2, Rnf19a, Tmem82, Wdr3, Mpv17, Ppid, Gm37240, Afg3l2, Tcf7l2, Letm2, Acox2, Chdh, Utp4, Coq10b, Ankrd28, Lnx1, Invs, Pierce2, Penk, Socs2, Fam120a, Cfap299, Tmem179b, Ehd4,
Prnd, Sh3bp1, Krit1, Pih1d1, Zfp408, Anxa8, Ddrgk1, Anapc5, Slc6a17, Kcnab3, Akna, Taco1, Zranb1, Epn1, Trp53inp1, Eif3e, Trip4, Trmt6, Gtf2h4, Ppp1r15b, Ppil3, Ripk2, Sema3g, Eif4e, Mst1,
Suco, Sav1, Ak9, Slc6a6, Adgra2, Btbd6, Tubgcp2, Map1b, Taf9b, Isca1, Nfu1, B230217C12Rik, Asap1, Gm20441, Tcf4, Bmi1, AU040320, Pank3, Wdr18, Anapc7, Plekhj1, Tpgs1, Tmem131, Ssbp3, Rc3h2,
Pomt1, Sgms2, Sfpq, Xylt2, Galnt12, Lims1, Poldip2, Pacs1, Slc12a6, Naa60, Ssu72, Necab2, Slc25a32, Ift20, 2010109A12Rik, Rpl28, Smarcc1, Rsad1, Bacc1, Rin2, Hacl2, Recql5, Npm3, Slc68a2, Vwa1,
Gdf7, Slc38a2, Kdsr, Pdxp, Sub1, Mtss2, Coprs, Ano8, Sox8, Cacna1e, Mvb12a, Aldh1a2, Tfip11, Zfp961, 4921513I03Rik, Yipf1, Col8a2, Dbndd2, Pex16, Zfp747l1, Tbrg4, Fam110a, Tgfb1i1, Rev3l, Rps27l,
Ubxn10, Arhgap8, Tubgcp5, Birc5, Txndc16, Heatr1, Adamts6, Slc24a2, Lin7c, Cstdc2, Yeats2, Fam13a, Stom, Nop9, Pole3, Fhip1b, Dzip1, Rnf13, Dhx32, Gm10643, Bcdin3d, Nutf2, Mcts2, Lce1b, Ermp1,
Phykpl, Mtarc2, Snx22, Glce, Naprt, Gm49342, Adi1, Sphk2, Gadd45g, Zfp105, Myom3, Nav2, 1700001O22Rik, Cacna2d3, Mrpl36, Stard9, Ireb2, Mrps6, Scn5a, Uchl1, Mthfd1, Get1, Rin3, Gtf2ird1, Acox1,
Ssr4, Otud3, Rapgefl1, Setmar, Ajuba, Ppp1r36, Tmem263, Acly, Tenm4, Lsm12, Cenpm, Morc4, Arsk, Dpf2, Spats2l, Hs2st1, Scn4b, Dennd10, Vps26b, Picalm, Tial1, Rrbp1, Pnpla2, Lnpk, Kptn,
Klf15, Prss16, Cep152, Eri3, Yif1a, Tomm40l, Trp53bp1, Gm20695, Rasl11a, Dnaaf3, Rell2, Pcyt2, Lonrf3, Gm14137, Diras2, Ciao2b, AA474408, Dctn4, Ank, Nup37, Hoxa7, Epha2, Ip6k1, Zscan22, Tacc2,
Krt19, Lmo4, Rpl14, Larp4b, Prickle2, Ccdc134, Samd15, Lysmd4, Mrgbp, Blvra, Hic2, Cdipt, Ssh1, Heatr9, Dnai1, Glis3, Kdelr2, Tbp, Rab40c, Grin3b, Srgap3, Nr1h2, Slc5a9, Emc4, Haus8,
Lrrc27, Bcl9l, Phldb2, Nr2f2, Ndufs5, Npr2, Ube2k, Arfgap3, Kiss1r, Psma2, Zfp719, L3mbtl2, Asnsd1, Sf3b2, Sema3c, Syde2, Zyx, Fbxl14, Nsmce2, Asb11, Krt15, Mis12, Mdh2, Washc3, Mki67,
Kidins220, Mms19, Pik3cb, Ube2v2, Cfap45, P3h3, Ebpl, Mpped2, Map7, Fzr1, Cdc14a, Acadsb, Cfap119, Mex3c, Bfsp2, Bbs4, Abraxas1, Atp6v0e2, Tor1a, 2810408A11Rik, Proser2, Lima1, Pde6c, Elac2, Apoe,
Nudt2, Hectd4, Lman2, Lrrc45, Tbc1d7, Sh2d4a, Htra1, Bach2, Ndufaf5, Ap3s2, Cyp2u1, Ccdc85a, Mfsd1, Hmgb1, Ndufs4, Ccne1, Fdx1, Prl3c1, Lsg1, Mis18bp1, Slc39a9, Aptx, Axin2, Gins3, Pde3b,
A930002H24Rik, Prkdc, Kif17, Rpl37a, Zfp622, Cemip, Ero1a, Adam11, Gls, Zfp532, Pitpnm1, Kri1, U2af1, Ncam1, Tcp1, Or4c118, Pitrm1, Limd1, Pi4ka, Zfp236, Rmdn3, Esrp2, Pi4kb, Rbm33, Epb41l2,
Dnajc22, Ophn1, E4f1, Cep250, Klhl2, Col5a1, Ska2, Ndufa11, Tpsg1, Ncf2, Ogfod3, Phf12, Sos1, Dars1, Scaf1, Polr1d, Sidt2, Tmem268, Metrn, Larp1b, Fbxl18, Nmrk1, Foxk1, Btrc, Slc39a8,
Psph, Atg9b, Anapc1, Hvcn1, Rab27b, Ikbke, Mob1b, Mtmr10, Ptchd3, Zfp661, Ccdc47, Slc16a1, Mdc1, Ahcyl1, Gnai2, Camsap3, Tmem167b, Tfr2, Gm3336, Foxn2, Fdx2, Cop1, Dnttip2, Trmt10a, Nsfl1c,
Gbp5, Hat1, Tor4a, Hagh, Sipa1, Mxra8, Spg11, Synj1, 9530068E07Rik, Dnase2a, Ptges, Nr1d1, Gpr137c, Pds5b, Ndel1, Cav2, Cog3, Cers2, Pdk2, Map4k2, Slc41a2, Nthl1, Tti2, Med22, Ergic1,
Calhm2, Neurog3, Tlnrd1, Tmem176b, Dnajc6, Pias3, Utp14b, Asxl3, Eif4b, Scyl3, Mgp, Cnbp, Strn4, Kcns3, Rfx3, Sema3e, Edem3, Hdgf, Snx31, Arhgef18, Txn1, Gipc1, Ncbp2as2, Acvr2a, Smc5,
Glrx5, Champ1, Wac, Slc39a6, Fam185a, Trim27, Serpinf1, Fam50b, Ift27, Gm10722, Atp13a1, Lin7b, Kiaa0895, Opa3, Cav1, Pigx, Ubxn11, Cmtm5, Rplp2, Pdgfa, Rb1, Cnep1r1, Rest, Iqgap3, Slc25a43,
Ythdc1, Ech1, Ndufs3, Mrpl58, Ints5, Tcf24, Mrpl9, Gpat4, Dnaaf6, Rps3, Smpdl3b, Tmem79, Dennd6a, Wnt10b, Armc2, Primpol, Rps2, Slc25a22, Eif5a, Nvl, Hspbap1, Phf8, Tmtc2, Nucb2, Bzw1,
Mavs, Phf24, Rtl6, Pole4, Cep89, Tpk1, Exo1, Slc2a8, Nme5, Aatf, Lrwd1, Polr3c, Xrra1, Adam8, Dnm3, Plscr3, Dph7, Mcmbp, A2m, Epha4, Asphd2, Zfp811, Pxmp4, Nlrx1, Diaph2,
Klhl9, Eif3k, Wwc1, Atox1, Slc39a7, Gmfg, Ltbp4, Vmn1r178, Pfdn5, Mtr, Rab21, Adam32, Psmb6, Tnfsf12, Ppih, E2f5, Mmp10, Nudcd2, BC029722, Srrt, Lonp1, Chpf2, Spring1, Sec61g, Olfm1,
Mertk, Smad4, Dbnl, Plagl1, Prkag2, Nans, Gnpnat1, Shroom3, Usp27x, Lyrm4, Cimap1d, Rab27a, Gm10699, Rpp25, Cbx1, Naa20, S1pr5, Trp73, Nr1h3, Cdk13, Trim56, Wdr36, Zfp617, Map3k20, Lrguk,
Plekha4, Sema6a, Tex9, Dapp1, Cenpi, Bptf, Tnfaip3, Nelfe, Incenp, Mllt1, Sipa1l3, Sars2, Otulin, Ndufv3, Slc17a8, Rnf220, Kars1, Cfap97d1, Gla, Serpine1, Tdrd5, Coq5, Lix1l, Polg2, Rtn4rl2,
Ccdc159, Rwdd1, Vgll3, Zfp459, Nubp1, Cpsf2, Slc35a3, Nln, Ykt6, Gngt2, Rab11fip3, Yif1b, Gm20503, Zfp768, Frem1, Mybl2, Ift88, Dhrs1, Gm20715, Ankzf1, Cntnap4, Fdxr, Gstp1, Washc5, Nudcd1,
Terf1, Slc25a23, Axin1, Rpl34, Llph, Mt1, Smyd2, Ap1ar, Trib1, Golim4, Atm, Tsacc, Micos13, Hmgn2, Slc4a2, Creld2, Kif11, Zbtb5, Ercc5, Ankrd17, Magee1, Atg12, Atp1b3, Capza2, Tgtp2,
Magea14, Serac1, Gle1, Mapk7, Disp1, Rtca, Katna1, Ilk, Epop, Mapk1ip1l, Foxp1, Bora, Tmem258, Panx3, Jtb, Ddx4, Mb21d2, Fbxl2, Supt20, Atf3, Slc25a40, Pigm, Tspan15, Cebpb, Pcm1,
Batf3, Pdcd6, Nt5c3, Atxn2l, Zfp300, Pja2, Acot8, Kif3b, Adamtsl5, Arel1, Efna2, Adprh, Agps, Odad1, Sem1, Hilpda, Emilin2, Msh2, Col5a2, Kbtbd3, Nol4, Tcof1, Notch4, Elmod2, Zfp13,
Zdhhc18, Ap5s1, Plxna3, Robo3, Amotl2, Samd10, Thap1, Crhr1, Mrps5, Hdac8, Crtc2, Asb7, Slc25a27, Vps4b, Tmem243, Atat1, Gli3, Bbof1, Wdr75, Tmem121b, Eml6, Ehbp1, Eif4g3, BC034090, Mis18a,
Setdb2, Tma16, Ube2d2a, Kitl, Polk, Id3, Lpcat4, Eef2kmt, Epha3, Atp5pb, Sinhcaf, Mtln, Hdgfl2, Paip2b, Xpc, Mrpl34, Catsperg1, Artn, Hs6st3, Atp5f1e, Casp2, Mak, Isl1, Fbxw2, Marveld1,
Pdik1l, Zfp119a, Tdp1, Dtl, Prkg2, Dram2, Cys1, Rcor2, Gys1, Zfp940, Arhgef9, Cep97, Agpat5, Nbl1, Slc1a2, Gfm2, Sod2, Mcam, Vcl, Hp1bp3, Specc1, Emc9, Rps12, Pabpc4, Zfp580,
Fnbp1l, Myo1e, Gclc, Rad51ap1, Dph5, Krabd3, Ramacl, Vcp, Etfb, Knl1, Cnrip1, Nt5m, Hrob, Ube2r2, Glt28d2, Itsn2, Itgb8, Rnf130, Ppm1l, Brf1, Rpl13, Pip4k2c, Elavl4, Zfyve27, Vdac3,
Dyrk3, Snx13, Tmie, St7l, Tm2d3, Dlx5, Lamtor5, Amigo2, Myo19, Rmc1, Zfp668, Nog, Ano1, Brip1, Nfat5, Thbs1, Ranbp9, Tank, Cd109, Decr1, Tbl1x, Med27, Zdbf2, Rce1, Abhd4,
Pcmtd2, Sprn, Edc4, Hecw2, Popdc2, Txnip, Frat2, Glt8d1, Tbc1d15, Rabl3, Tnc, Gm5148, Ccp110, Nectin2, Tfap2e, Adrm1, Mrpl3, Kctd18, Ltbp1, Tpm3, Rfc5, Proser1, Cyp26b1, Tbc1d24, Tor3a,
Pigk, Aldh5a1, Supt5, Arhgap12, Tmem64, Rab12, Rab4a, Bach1, Lyn, Foxa3, Polg, Vasp, Hspa1l, Csf1, Osbpl8, Rbm4, Fgf15, Rnf152, Adgrl1, Gemin4, Palmd, Irf2bp2, Syngap1, Mettl24, Gm11168,
Col1a1, Polr1b, G6pdx, Gbx1, Prdm1, Scfd2, Ddx6, Gba1, Hoxd9, Ndst3, Tle1, Ccdc93, Zfp110, Mrps27, Fsd1l, Pcnp, Calm1, Rxra, Pxmp2, Abi3bp, Sox9, Exoc6b, Zbtb32, Snx18, Kif13a,
Lactb2, Nbn, Yars2, Abcd3, Camk1d, Rab29, H2az2, Uchl3, Suv39h2, Fancl, Sorl1, Arl6ip4, Ttc39a, Tmem160, Zfp456, Frg2f1, Frs3, Rprd2, 4933427D14Rik, Cep70, Slc39a1, Wdr7, Peli2, Cep162, Senp5,
Smyd4, Psmd7, Mblac1, Pla2g2c, Camsap2, Psmb10, Cltc, Utp20, Sbf2, Cdo1, Aamp, Thap7, Eef2k, Tmem212, H2bc21, Stard3, Mrpl2, Crybg2, Wnt5a, Smu1, Cyb5r1, Flrt3, Tpp1, Ell3, Acap2,
Pdzd7, Pnpla3, Tapt1, Chst14, Arl3, Purb, Chst12, Plat, Cyp4f16, Prdx5, Rab5c, Fgfr1, Styk1, Stc2, Trappc3, Tubg1, Tpcn1, Insig2, Taf4, Mrps18b, Ercc6l, Frmd6, Ccnjl, Slc2a4, Wipf1,
Nol12, Duoxa1, Mab21l3, Zmym1, Gch1, Pou3f4, C2cd5, Rad51c, Rfxap, Mettl4, Susd3, Idh2, Faap20, Guca2a, Trnt1, Cpeb3, Gm42957, Pum3, Maml3, Ndufv1, Dalrd3, Unc5c, Ptdss2, Vps50, Borcs5,
Ercc2, Dixdc1, Shisa6, Slc25a11, Ap3m2, Mnat1, Lsm7, Sptlc2, Klhl20, Zfp638, Robo2, Sct, Tktl2, Zfp94, Atxn7l1, Tenm3, Ugdh, C130050O18Rik, Calm3, N4bp1, Uggt2, Hars2, Rdx, Trip6, Rpap1,
Ces2g, Tead3, Usp1, Csnk2a2, Ogfrl1, Ndufa12, Adcy7, Lcorl, Zfp689, Slc22a4, Hemk2, Adamts1, Aig1, Rpl10, Mrpl30, Jmjd4, Gnmt, Kplce, Sbsn, Mrpl43, Nedd4, Zfp566, Zeb1, Zfp512, Foxo1,
H1f4, Vmn1r15, Dnaaf4, Zfc3h1, L3mbtl4, Kat2a, Cracdl, Ciz1, Gps2, Kdm2b, Denr, Uqcrh, Kif26b, Trim3, Pdia6, Acp1, Gna13, Stat6, Sbds, Dhx30, Stxbp5, Hes2, Isoc2a, Myl4, Epn2,
Nip7, Hint1, Lrig2, Zdhhc16, Mcee, Ciao1, Ggps1, Aadacl2, Ndfip1, Ube2v1, Ccnyl1, Lman2l, Pabpc1, Lias, Krt80, Gspt2, Bcl11a, A430033K04Rik, Grk6, Mfsd2a, Daam1, Ccdc50, Tia1, Rims1, Scd1,
Prps1, Lsr, Tmeff1, Nppa, Cbx5, Igfbp2, Slc9a1, Kpnb1, Bivm, Cep350, Cebpd, Chtf8, Ikzf3, Epb41l4b, Nos1ap, Znhit3, Sec23b, Zmat2, Tpst2, Arid1b, Cdh23, Mrps22, Sco2, Nopchap1, Mybbp1a,
Ppp1r1b, Mgat4a, Ppil4, Ube2f, Sike1, Ebf4, Gm10720, Zfp37, Dusp19, Atic, Arf3, Ghdc, Lrrfip2, Prpf31, Col16a1, Otx1, Nkx3-2, Upp2, Hyls1, Tshz3, Brpf1, Tmem218, Nol10, Prelid3b, Tars1,
Lgals7, Fhit, P2rx2, Antkmt, Snrnp70, Acsl3, Rpl41, Cage1, Il20rb, Lrrtm3, Ppp1r10, Ric8b, Efna5, Ago3, Sel1l, Chrm1, Igf1, Snx25, Cacna1a, Tox3, Ubr5, Erg, Eif1ad, Dnajc21, Dcaf4,
Tent5b, Slc8b1, Pbld1, Flii, Gm2a, App, Tcf12, Cnot11, Phactr4, Polh, Pidd1, Pcif1, Hnrnpul2, Armc9, Rpusd4, Bcas2, Grcc10, Inhbb, Trim12c, Ubqln4, Gm10715, Apbb2, Cyp39a1, Ppt1, Thoc6,
Ribc1, Lmbr1l, Nol11, Zfp280b, Ssr2, Chchd7, Ippk, Mettl6, Nudt18, Rbp4, Wdr70, Kdelr3, Gm5444, Tpm4, Pwwp2a, Cnih1, Frmd4b, Nufip2, Timm29, Ttc34, Mbtps1, Erlec1, Nus1, Tuba1c, Pjvk,
Cyp2r1, Gnb2, Tnrc18, Piga, Tigd3, Fermt2, Grm2, Dnmt3b, Szrd1, Parp11, Psme3, Eid1, Racgap1, Morf4l1, Map2k7, Shpk, Lrrc15, Ahi1, Kif16b, Cert1, Ccnf, Syde1, Usp31, Sin3a, Chrdl2,
Fmc1, Foxk2, Hsd17b4, Tcf19, Scai, Rnaseh2c, Inpp5d, Kifbp, Zfp711, Psmd2, Abcd4, Atp9a, Sumo1, Ndufb9, Ndufaf3, Prdx1, Tor1aip1, Baiap3, Zfyve9, Atp5pf, Nectin1, Hrh2, Rpl29, Heatr5a, Washc4,
Epm2aip1, Clk3, Oxct1, Srp19, Minpp1, Cat, Pold1, Rasgrp1, Iqgap2, Nanp, Myt1, Dpp7, Rhoa, Agtrap, Gli2, Cdc42bpb, Rmi1, Osgepl1, Ppcs, Hectd1, Smarcad1, Ncoa7, Cbx7, Tram1, Lhx1,
Ecpas, Smg5, Rbm7, Snapc5, Ppp3r1, Cbfa2t3, Rad23b, Fzd1, Dync1li1, Pom121l2, Gcfc2, Rexo2, Ell2, Vps33b, Cd82, Marf1, Apoo, Plekhb2, Ints9, Metap1, Txnl4a, Nomo1, Gon4l, Atxn3, Wdr1,
Nom1, Brsk2, Arhgap18, Pcmt1, Abcc5, Pitpnm2, Mff, Selenoi, Wscd2, Inka1, Ccdc116, Bsg, Rnf168, Ipp, 4930519P11Rik, Ier2, Tceal8, Whamm, Fbxo34, Tube1, Mtnap1, Eya4, Gdpd5, Fez1, Prkag1,
Acyp1, Snap47, Cped1, Ptprj, Igsf8, Ppp4r3a, Rac3, Sufu, Gstz1, Tlcd2, Rhof, Mroh1, Cwh43, Hdac6, Dstn, Zfp286, Tiparp, Uhmk1, Det1, Hipk1, Tmem143, Rigi, Rnps1, Slbp, Hps5,
Top2b, Naglu, Tmem33, Atp6ap1, Mogat1, Orai3, Bcl6, Gm9776, Phlpp1, Timm8b, Lrig3, Usp16, Golga2, Hykk, Slc16a14, Gm14410, Dglucy, Yap1, Fubp3, Mapkbp1, Vkorc1, Ripor2, Slc41a3, Pxdc1, Taf5,
Rnasel, Bub1, Elp4, C2cd4a, Dmwd, Cirsr, Grn, Alpk1, Mgme1, Abhd15, Ntrk2, Ccdc92, Elf2, Ckap4, Spag9, Wee1, 2610318N02Rik, Trpm7, Ninj1, Caskin2, Ube2d1, Knstrn, Xpr1, Mrpl11, Kcnd1,
Ubl5, Gjb4, Myo1h, Pmm2, Bbox1, Zc3h3, Sik3, Cox6b1, Ryr3, Hacd2, Klhl29, Prmt7, Ccng2, Sfxn2, Clybl, Rpl10a, Lysmd1, Ovol2, Ubald2, H3c1, Ddx50, St8sia5, Klf16, Gm44503, Dok6,
Ogfod1, Prrx2, Syngr4, Tgm2, Ralgds, Erc1, Ttc4, Prc1, Fanca, Anpep, Pccb, Spns1, Nxt2, Anapc2, Zfp865, Zfp692, Wasl, Gm5617, Sdk1, Mccc1, Dhx15, Aph1b, Evi5l, Sugp1, R3hdm4,
Rhpn1, Scaf8, Prdm5, Tmem117, Ankrd27, Foxm1, Cmtm7, Grin3a, Mrgprf, Pkp3, Dlec1, Adrb2, Map3k10, Zfp746, Hcfc1r1, Chrnb2, Tm9sf2, Serinc3, Mlf2, Hmbs, Atp2c1, Mboat2, Jkamp, Dnajc14, Pdap1,
Ddhd2, Gtf2h3, Ferry3, Aen, Moxd1, Mroh6, Ppil1, Cxcl12, Mok, Lsm3, Fig4, Pabir2, Tyw5, Nrp1, Tle4, Klhl15, Cep112, Dlg1, 9230112D13Rik, H3-3a, B3galt6, Fndc7, Pla2g15, Gfus, Rps6,
Rabl2, Arhgef10, Ash2l, Gart, Grk4, Crabp1, Gm9949, Pex5, Taf1b, Trex1, Tmem50b, Zfhx2, Ankfy1, Atp1b1, Tnfrsf1a, Mtch2, Prkra, Myef2, Chd5, Iars1, Ampd1, Kcnj16, Nfkb1, Txnl4b, Ankrd54,
Mypop, Gm20390, Hpf1, Nat3, Ly6g6c, Gad1, Cfap298, Gm11042, Dcbld1, P2rx4, Cyp2b10, Nop16, Zbtb26, Stpg2, Jakmip1, Jun, Cables1, Gnl3, Setd7, Adss1, Sms, Dcaf8, Fam241a, Polr2l, Tent2,
Bod1l, Hrh3, Arhgap44, Slx1b, Usp3, Taf6l, Tjp3, Trmo, Usp18, Agrn, Ubr7, Hyi, Slc4a4, Anxa4, Zcchc17, Fam53b, Thumpd1, Ccdc107, Pwwp3a, Zfp810, Hs3st3a1, Nkain2, Inhca, Dag1, Cipc,
Zng1, Ppp1cc, Galk1, Atp5mc2, Tanc2, Mrpl32, Xbp1, Il13ra1, Trpc4ap, Tbc1d9, Tmem120a, Stradb, Dab1, Zbtb20, Rps6ka5, Pfn4, Gcat, Lipt2, Dnajb6, Dlx6, Deup1, Rabif, Arhgap36, Abcc10, Fbxl16,
Ankrd50, Rab15, Pcsk4, Adamts10, Adora1, Nphp3, Dynlt2b, Matn1, Usp45, Lpar1, Rbks, Tnik, Pde10a, Ipo8, Fra10ac1, Dab2, Cwc27, Fam234b, Mrpl27, Appl2, Rad51b, Zfp748, Ppp2r3d, Camk2n2, Arf6,
Anxa2, Hdac11, Tgfbr2, Gfod1, Slc7a5, Bpgm, Crls1, Tppp, Cript, Mdh1b, Gstm4, Atp5f1d, Nav3, Ache, Rfk, Parp3, Gpc1, Rpl35a, Pheta1, Rars2, Tspan5, Trps1, Bcl3, Kbtbd6, Anapc4,
Atoh8, Shank3, Snrpe, Tlr6, Mmgt1, Mecr, Atmin, S100b, Hsd17b7, Ldhb, Chaf1b, Fcor, Zfp763, Cenpp, Tex13b, Dennd3, Kif18b, Lztr1, Hip1, Kcnb2, Pbdc1, Trim47, Serf2, Tada2b, Commd4,
Maml1, Tnpo3, Acad12, Cops6, Msi1, Slc10a7, Camk2n1, Wdr35, Nudt3, Hif3a, Scara5, Rnf185, Lrrc56, E2f2, Capn10, Mrps11, Cxcl3, Mindy2, Ina, Nelfcd, Skint1, Pdk4, Hoxc4, Plekha2, Tex10,
Dnm2, Tbc1d10b, Garnl3, Trim45, Prtn3, Pigg, Ddx55, Cdk14, Lypla2, Surf2, Top3b, Cd2ap, Gm21992, Slc1a3, Casp14, Lrrc57, Chadl, Slc66a2, Srms, Zfp444, Ctsh, Pdp1, Msmo1, Fdft1, Prrc1,
Dtwd2, 3110082J24Rik, Evi5, Josd2, Ocrl, Ints2, Sall4, Zdhhc13, Tmem169, Nap1l1, Fcho2, Sumf2, Otud4, Aasdhppt, Eif3b, Ets2, Cep170, Grb2, Nudt19, Abraxas2, Senp2, Zmym3, Pdxdc1, Nfe2l2, Pramel12,
Gmcl1, Nuf2, Zmym5, Jak1, Tmem43, Tmem9b, Med28, Arrb1, Cacfd1, Tpmt, Shisa4, Zdhhc17, Lrriq3, Tbc1d9b, Pprc1, Sec22c, Dnpep, Ago4, Flnc, Parn, Pdss1, Ptpra, Rnf115, Taf3, Cacnb2,
Slc35b2, Asb8, Tpt1, Tcp11l1, Pdcd6ip, Slc72a1, Trip11, Nme2, Lpcat3, Rer1, Brd2, Heatr6, Brat1, Dgki, Fanci, Cdk18, Nme6, Csnk1g1, Akain1, Apmap, Cfap69, Gck, Zfp777, Ubash3a, Lingo2,
Echdc3, F13a1, Pet117, Cibar1, Ciao3, Zfp846, Adgrg6, Tbc1d12, Trim63, Tst, Zfp277, Igbp1, Draxin, Tradd, Clspn, Mtus1, Taf7, Eif2s3y, Thrap3, Ackr3, Wdr4, Dgat1, Ntan1, Cyc1, Stpg4,
Acvrl1, Usp34, Fat1, Upf3b, Smim30, Hps1, Phrf1, Ndufb6, Bcs1l, Pcsk5, Bcl9, Rabggtb, Pak1, Lamb2, Rnaseh2a, Adam10, Purg, H2ac15, Zfp536, Pcgf5, Exosc8, Pum2, Zfp57, Srpx2, Plekhf1,
Rassf1, Tmem42, Klhl13, Eepd1, Bag5, Efcab3, Rpl21, Arfgap1, Rnf187, Srprb, Map1lc3b, Mical2, Parp8, Abca17, Arhgap24, Tsen15, Slc22a21, Rps5, Slc5a3, Cdkal1, Eed, Foxc2, Sacs, Pcnx2, Polr3e,
Rfpl4b, Adgrl3, Ercc1, Alkbh8, Klhdc3, Zfp341, Zfp429, Dnajb1, Necap2, S100a2, Tarbp1, Yipf4, Zfand2a, Tnk2, Taf1a, Aifm1, Ndufb5, Wdr53, Eif2b5, Zfp872, Zscan20, Gm266, Septin6, Mapk11, Mfsd2b,
Alkbh6, Prr36, Zfp619, Orm1, Pafah1b2, Plcl1, Rnf14, Ppfia1, Gpr160, Plk1, Bcorl1, Maneal, Myd88, Igf1r, Pkdcc, Vdac2, Srpk1, Wdr11, Shc4, Cd59b, Fn3krp, Vwa5a, Ppp1r16a, Atp5me, Bicdl1,
Cep120, Tnfaip2, Pdcd4, Ypel2, Sbno1, Ccdc34, Ndc1, Lmna, Ttc7b, Tmem161a, B4galnt1, Sarnp, Ypel5, Ing4, Lclat1, Sox7, D5Ertd579e, Tent4a, Or10g7, Rexo5, Cdc73, Shisal1, Gmppb, Mepce, Zfp959,
Dyrk2, Cox5a, St6galnac6, Arrb2, Ints6l, Prorsd1, Ahcyl2, Ky, Galns, Foxo3, Lats2, Ap5m1, Zfp948, Lyrm1, Rarb, Eva1c, Shld2, Sec16b, Epg5, Papolb, Alg5, Syce2, Dtx2, Prrc2c, Map1a,
Ing1, Slc4a8, Gm28042, Mctp1, Agbl5, Tspan4, Barx2, Etv2, Dctn5, Zdhhc2, Ptrhd1, Cbr2, Msrb2, Zfp58, 4930558K02Rik, Sgk1, Papolg, Fignl1, Gxylt2, Rtel1, Srrm1, Llgl1, Ndufc2, Trir, Tnfsf11,
Slitrk4, Cflar, Zmiz2, Tm2d1, Tbkbp1, Fbxo45, Ndufb4, Plekhg5, Brwd3, Haspin, Ankrd29, Cox14, Kat2b, B4gat1, Vstm2b, Slc16a4, Elp2, Bud23, Fam193a, Dcun1d1, Sdk2, Myc, Lemd3, Lsm5, Endov,
Cds2, Rnf40, Trank1, Fam217b, Vps25, Hivep2, Adamts2, Mrpl41, Lpl, Rrp12, Il17rd, Hirip3, Edf1, Ivd, Lmntd2, Mmadhc, Ankrd33b, Ift140, Aox1, Zdhhc9, Golga5, Relb, Traj23, Tgtp1, H1f0,
Eif3d, Rnf170, Nphp1, Orc4, Tmem242, Ano7, Ypel3, Mfap1a, Prkab1, Mtcp1, Trim26, Sh3d19, Akr1a1, Hcn3, Wdr90, Smim8, Tyw3, Mob4, Galt, Pax3, Dolpp1, Dcp2, Cit, Mettl13, Schip1,
Dlgap3, Nectin3, Pfkfb1, Rbbp8, Esyt2, Pawr, Tti1, Max, Lmbrd1, Aimp2, Tnpo2, Slc39a14, Dusp16, Caml, Caskin1, Nrep, Jdp2, Cab39, Tgfbi, Gata2, Brd9, Dpp3, Opn3, Dcaf10, Ccin,
Ift38, N4bp2, Fgf10, Kcnq4, Anks6, Mbd3, Ctdspl, Zwilch, Gm5447, Flad1, Rpa1, Psmd11, Ikbkg, Pltp, Cenpf, Runx1t1, Spef1, Dynll2, Tmcc2, Acaca, Ctnnb1, Akr1b1, Scap, Creg1, Spc24,
Kif5b, Trp53rka, Cdc25c, Rplp0, Fam90a1b, Mllt10, Mbd4, Agtpbp1, Herpud1, Ctsb, Ttpa, Hnrnpdl, Ldah, Sack1h, Aurkb, Map2k2, Cacna2d2, Rhcg, Strada, Zhx1, Zbtb35, Cnot3, Large2, Arid4b, Kcnq3,
Galnt2, Fuca1, Vcpip1, Nagpa, Atf2, Scara3, D430041D05Rik, Slc12a2, Ercc3, Itgb4, Mrps34, Bicd1, Dnajc4, Rab2b, Rngtt, Asb6, Uvssa, Pik3c3, Cpa4, Phkb, Ssna1, Uaca, Slc35a1, Kansl3, Ulk2,
Ptcd3, Slc9a5, Fbrsl1, Ksr2, Cog2, Cmtr2, Upp1, Pard3, Wbp2, Derl2, Mcat, Selenof, Marchf3, Sh3rf3, Dusp4, Macroh2a1, Fxyd1, Fv1, Hip1r, Dnali1, Mroh7, Zswim8, Zbtb46, Sptb, Ro60,
Rnf167, Puf60, Hmgb3, Brpf3, Klf10, Hps4, Ift52, Jade1, Pkp1, Unc45a, Acadvl, Plch2, Abhd17c, Zfp592, Usp20, Mettl22, Supt4a, Vrk2, Ogfod2, Cdc37, Ankrd26, Sh2d5, Lrfn5, Ino80d, Fbxl9,
Haus5, Dxo, Serpinb6a, Tubgcp4, Gpr87, Creb1, Vopp1, Stk16, Mthfr, Rock1, Mitf, Fam228b, Trp53i11, Tmem154, Magt1, B4galnt3, Rps4x, Qtrt2, Ikzf4, Zfp113, Svopl, Pdcl3, Fam114a1, Lrrc8b, Hnrnpab,
Pacsin2, Plxnd1, Tmem186, Pgls, Pin1, Oacyl, R3hcc1l, Nipsnap2, Usp38, Coro1a, Rnf141, Matn2, Zbtb39, Pabpc4l, St6galnac2, Bcar3, Gltp, Hapln4, Tal1, Dpp8, Golt1b, Vps51, Oas1b, Cnih2, Col17a1,
Zfp874a, Ell, Vax1, Slc60a2b, Cyld, Tnrc6c, Gm26938, Sstr2, Srd5a1, Sugp2, Abcf3, Fancd2, Setd2, Lrp1, Ap4m1, Prdm6, Xab2, Slc37a3, Atxn7l3, Lef1, Rpusd2, Mettl25b, Tp63, Rubcnl, Mief2,
Vps13b, Ckmt1, Asah1, Pip5k1a, Psmc2, Abca8b, Mkks, Slc4a1ap, Csrp2, Tiam1, Zfp142, Akirin1, Alcam, Tmem170, Wrn, Trim32, Ttc1, Macrod2, Mrpl18, Chit1, Grin1, Senp8, Pfn3, Oxsr1, Pgs1,
Mgat2, Pomgnt1, H2-Q4, Gtf3c6, Plekhh3, Neil1, Tgfbr1, Tbc1d4, Spata6, Luzp1, Pear1, Ecsit, Dpy19l1, Ttf1, Dnaaf10, Eif2ak1, Nup155, Nemp2, Cfap184, Abtb1, H2ac12, Kcnc2, Ttc5, Lnx2, Rbbp9,
Ebf3, Hey2, Zbtb17, Polr3h, Zfr, Atoh7, Rnpepl1, Gatad2b, Mrpl50, Spata17, Spmap2l, Lsm2, Mipol1, D16Ertd472e, Mrpl17, Itgb1bp1, Vps16, Bbs10, Zfp513, Actg1, Zkscan16, Stk38, Prr12, Pitpnb, Mrto4,
Slc25a17, Bnc1, Ndufaf7, Wdr77, Nfs1, Pi16, Rps6ka4, Stkld1, Ccdc87, Hoxa5, Ccrl2, Btg1, Arrdc1, Slc36a4, Mycn, Enpp4, Arc, Trib3, Tmem69, Birc6, Tcea1, Fam3c, Btbd7, Polr1a, Dbi,
D630045J12Rik, Rpl22, Boc, Ttll10, Prr14l, Ntmt1, Bckdha, Sclt1, Smagp, Dlgap4, Nob1, Gigyf2, Clp1, Engase, Polr3k, Pi4k2a, Lrp5, Qars1, Pcyox1, Pou6f1, Tada1, Map3k3, Pycr2, Snai3, Pigz,
Aurkaip1, Xpo7, Usp42, Togaram1, Cramp1, Pigv, Plekho1, Rbis, Epdr1, Vsir, Dtd2, Syt14, Pop5, Clu, Spryd7, Cers5, Coq9, Ap1s3, Carnmt1, Pmm1, Srsf5, Stk36, Il1rl2, S100a1, H2ac11,
Rabepk, Ctdspl2, Ddost, Usp2, Ppp2r5a, Cep104, Rab33a, Atp6v1b2, Drc3, Tor2a, Crat, Depdc1a, Carmil3, Lrrc7, Coa5, A930033H14Rik, Gna14, Fez2, Nampt, Tjp1, Slc35f6, Stxbp6, Ier5l, Yipf3, Dcph1,
Cep135, Zbtb2, Ift70a1, Plrg1, Rsu1, Eif3i, Atg4a, Kdm1b, Prkacb, Tspan9, Gamt, Actn1, Odad4, Wdfy3, Tmed1, Arhgef10l, Ccdc38, Aste1, Acp3, Slc9d1, Mylip, Hddc2, Gucd1, Dnajb9, Zbtb7a,
Afg3l1, Slc35f1
